Organism: Homo sapiens
Source: MSigDB 2026.2.Hs, Human Phenotype Ontology

Members (68):
- ADAMTS10 (ADAM metallopeptidase with thrombospondin type 1 motif 10)
- ADAMTS17 (ADAM metallopeptidase with thrombospondin type 1 motif 17)
- ALMS1 (ALMS1 centrosome and basal body associated protein)
- ANKRD55 (ankyrin repeat domain 55)
- ANTXR1 (ANTXR cell adhesion molecule 1)
- ASPH (aspartate beta-hydroxylase)
- ATOH7 (atonal bHLH transcription factor 7)
- B3GLCT (beta 3-glucosyltransferase)
- CABP4 (calcium binding protein 4)
- CD247 (CD247 molecule)
- CHRDL1 (chordin like 1)
- CHST14 (carbohydrate sulfotransferase 14)
- COL18A1 (collagen type XVIII alpha 1 chain)
- COL8A2 (collagen type VIII alpha 2 chain)
- COLEC10 (collectin subfamily member 10)
- COLEC11 (collectin subfamily member 11)
- CYP1B1 (cytochrome P450 family 1 subfamily B member 1)
- EFEMP1 (EGF-like fibulin extracellular matrix protein 1)
- ELMO2 (engulfment and cell motility 2)
- FAS (Fas cell surface death receptor)
- FBN1 (fibrillin 1)
- FOXC1 (forkhead box C1)
- FOXE3 (forkhead box E3)
- FZD4 (frizzled class receptor 4)
- GRHL2 (grainyhead like transcription factor 2)
- HLA-DRB1 (major histocompatibility complex, class II, DR beta 1)
- HMX1 (H6 family homeobox 1)
- IL2RA (interleukin 2 receptor subunit alpha)
- IL2RB (interleukin 2 receptor subunit beta)
- JAG1 (jagged canonical Notch ligand 1)
- KCNJ13 (potassium inwardly rectifying channel subfamily J member 13)
- LARGE1 (LARGE xylosyl- and glucuronyltransferase 1)
- LCA5 (lebercilin LCA5)
- LOXL1 (lysyl oxidase like 1)
- LRAT (lecithin retinol acyltransferase)
- LRP5 (LDL receptor related protein 5)
- LTBP2 (latent transforming growth factor beta binding protein 2)
- MASP1 (MBL associated serine protease 1)
- MIR204 (microRNA 204)
- MITF (melanocyte inducing transcription factor)
- MYOC (myocilin)
- NDP (norrin cystine knot growth factor NDP)
- NOTCH3 (notch receptor 3)
- OTX2 (orthodenticle homeobox 2)
- OVOL2 (ovo like zinc finger 2)
- PAX6 (paired box 6)
- PGAP2 (post-GPI attachment to proteins 2)
- PGAP3 (post-GPI attachment to proteins phospholipase 3)
- PIGL (phosphatidylinositol glycan anchor biosynthesis class L)
- PIGO (phosphatidylinositol glycan anchor biosynthesis class O)
- PIGV (phosphatidylinositol glycan anchor biosynthesis class V)
- PIGW (phosphatidylinositol glycan anchor biosynthesis class W)
- PIGY (phosphatidylinositol glycan anchor biosynthesis class Y)
- PIK3R1 (phosphoinositide-3-kinase regulatory subunit 1)
- PITX2 (paired like homeodomain 2)
- PRPH2 (peripherin 2)
- PTPN2 (protein tyrosine phosphatase non-receptor type 2)
- PTPN22 (protein tyrosine phosphatase non-receptor type 22)
- PXDN (peroxidasin)
- RAB18 (RAB18, member RAS oncogene family)
- RPE65 (retinoid isomerohydrolase RPE65)
- SPATA7 (spermatogenesis associated 7)
- SRCAP (Snf2 related CREBBP activator protein)
- STAT4 (signal transducer and activator of transcription 4)
- TEK (TEK receptor tyrosine kinase)
- TSPAN12 (tetraspanin 12)
- VSX1 (visual system homeobox 1)
- ZEB1 (zinc finger E-box binding homeobox 1)

Gene set: HP_ABNORMAL_ANTERIOR_CHAMBER_MORPHOLOGY
Abnormal anterior chamber morphology. Abnormality of the anterior chamber, which is the space in the eye that is behind the cornea and in front of the iris. [https://orcid.org/0000-0002-0736-9199]
Exact source: HP:0000593
